Organism: Danio rerio
Source: Alliance of Genome Resources disease annotations
Evidence codes: IEA electronic annotation

Associated genes (6):
- bmp2a (bone morphogenetic protein 2a): implicated via orthology, IEA based on BMP2 (Hsa)
- bmp2b (bone morphogenetic protein 2b): implicated via orthology, IEA based on BMP2 (Hsa)
- bmpr1ba: implicated via orthology, IEA based on BMPR1B (Hsa)
- bmpr1bb: implicated via orthology, IEA based on BMPR1B (Hsa)
- cdk7 (cyclin dependent kinase 7): implicated via orthology, IEA based on KIN28 (Sce)
- gdf5 (growth differentiation factor 5): implicated via orthology, IEA based on GDF5 (Hsa), Gdf5 (Mmu)

Disease: brachydactyly type A2
A brachydactyly characterized by autosomal dominant inheritance of malformations of the middle phalanx of the index finger and anomalies of the second toe that has material basis in heterozygous mutation in the BMPR1B gene on chromosome 4q or in the GDF5 gene on chromosome 20q11 or heterozygous duplication in a regulatory element of BMP2 on chromosome 20p12.
Identifier: DOID:0110965
Synonyms: BDA2; brachymesophalangy 2; brachymesophalangy II; Mohr-Wriedt type brachydactyly
Parent terms: is a brachydactyly; is a autosomal dominant disease
